Gene list: GOBP_REGULATION_OF_IMMUNE_RESPONSE
Species: Mus musculus
Database: MSigDB 2026.2.Mm, GO biological process
Description: regulation of immune response
Exact source: GO:0050776

Members (1099):
4930438A08Rik, 6030468B19Rik, A2m, Aars2, Abhd17a, Abhd8, Abl1, Abr, Acod1, Ada, Adam8, Adar, Adcy7, Adcyap1, Adora3, Ager, Ahr, AI182371, Aim2, Akirin2, Akt1, Alox15, Alpk1, Ankrd17, Anxa1,
Ap1g1, Ap3b1, Aplf, Apoe, App, Appl1, Appl2, Arf6, Arg1, Arg2, Arid5a, Armh3, Arpp21, Arrb2, Ascl2, Atad5, Atat1, Atg12, Atg5, Aurkb, Azgp1, B2m, Bag6, Banf1, Bax,
Bcar1, Bcl10, Bcl2, Bcl2a1d, Bcl6, Bcr, Becn1, Bid, Blk, Blnk, Blvra, Bmx, Bpifb1, Braf, Brcc3, Brcc3dc, Brd2, Brd4, Btk, Btla, Btn1a1, Btn2a2, Btnl1, Btnl10, Btnl12,
Btnl2, Btnl4, Btnl6, Btnl9, Btrc, C1qa, C1qb, C1qbp, C1qc, C1qtnf4, C1ra, C1rb, C1s1, C1s2, C2, C3, C3ar1, C4a, C4b, C4bp, C5ar1, C5ar2, C6, C7, C8a,
C8b, C8g, C9, C9orf72, Cacnb3, Cacnb4, Cactin, Cadm1, Calhm6, Camp, Card10, Card11, Card14, Card9, Carmil2, Casp1, Casp4, Casp6, Casp8, Casr, Cav1, Cbl, Cblb, Ccdc134, Ccdc92,
Ccl19, Ccr1, Ccr2, Ccr7, Cd14, Cd160, Cd177, Cd19, Cd1d1, Cd200, Cd200l1, Cd200l2, Cd22, Cd226, Cd247, Cd24a, Cd274, Cd276, Cd28, Cd2ap, Cd300a, Cd300c, Cd300c2, Cd300e, Cd300lb,
Cd300ld, Cd300ld2, Cd300ld3, Cd300lf, Cd36, Cd37, Cd38, Cd3d, Cd3e, Cd3g, Cd4, Cd40, Cd40lg, Cd44, Cd46, Cd47, Cd5, Cd53, Cd55, Cd55b, Cd59a, Cd59b, Cd5l, Cd69, Cd7,
Cd72, Cd74, Cd79a, Cd79b, Cd80, Cd81, Cd86, Cd8a, Cd8b1, Cd96, Cdc37, Ceacam1, Cep63, Cfb, Cfd, Cfh, Cfhr2, Cfhr4, Cfi, Cfp, Cgas, Chuk, Clcf1, Clec12a, Clec12b,
Clec2d, Clec2e, Clec2f, Clec2g, Clec2h, Clec2i, Clec4d, Clec4e, Clec4g, Clec4n, Clec7a, Clnk, Clpb, Clu, Cmklr1, Cmtm3, Cmtm7, Cnot7, Cnr1, Col3a1, Colec10, Colec11, Cpt1a, Cptp, Cr1l,
Cr2, Crk, Crkl, Crp, Crtam, Csk, Csnk1a1, Ctla4, Ctsg, Ctsh, Cul5, Cyba, Cyld, Cyrib, Dab2ip, Dcst1, Ddrgk1, Ddx39a, Ddx3x, Ddx41, Ddx56, Ddx60, Dennd1b, Dgkz, Dhx33,
Dhx35, Dhx58, Dhx9, Dnaja3, Dnase2a, Dpp4, Dpp8, Dpp9, Drd2, Dtx4, Dusp10, Dusp22, Dusp3, Ecm1, Ecsit, Egfr, Eif2ak2, Eif2ak4, Eif2b1, Eif2b2, Eif2b3, Eif2b4, Eif2b5, Eif4e2, Elane,
Elf1, Elp6, Enpp3, Entpd7, Ep300, Epg5, Ephb2, Erbin, Ereg, Ermap, Esr1, Evpl, Exosc3, Exosc6, Ezr, F2rl1, Fadd, Fam118b, Fam120a, Fam3a, Fbxl2, Fbxo38, Fcer1a, Fcer1g, Fcer2a,
Fcgr1, Fcgr2b, Fcgr3, Fcgr4, Fcho1, Fcmr, Fcna, Fcnb, Fcrl5, Fcrla, Fcrlb, Fer, Ffar2, Fgl1, Fgl2, Fgr, Fosl1, Fosl2, Foxj1, Foxp1, Foxp3, Fpr-rs3, Fpr-rs4, Fpr-rs6, Fpr-rs7,
Fpr1, Fpr2, Fpr3, Frk, Fut7, Fyb1, Fyb2, Fyn, Fzd5, Gata3, Gata6, Gbp2, Gbp2b, Gbp3, Gbp5, Gbp7, Gcsam, Gdi1, Gfer, Gfi1, Gigyf2, Gimap3, Gimap5, Gkn2, Gm12610,
Gm42742, Gm6377, Gnas, Gp6, Gpatch3, Gpld1, Gpr108, Gpr17, Gpr31b, Gpr33, Gpr65, Gps2, Gpx1, Gpx2, Gramd4, Grb2, Grn, Gsdmd, Gsdme, Gusb, Gzmb, Gzmc, Gzmk, H2-Aa, H2-Ab1,
H2-D1, H2-DMa, H2-DMb1, H2-DMb2, H2-Ea, H2-Eb1, H2-K1, H2-M1, H2-M10.1, H2-M11, H2-M2, H2-M3, H2-M9, H2-Oa, H2-Ob, H2-Q10, H2-Q6, H2-Q7, H2-T23, H2-T24, H2-T3, H60b, H60c, Havcr2, Hc,
Hcfc2, Hcst, Hdac6, Herc6, Hexim1, Hfe, Hlx, Hmces, Hmgb1, Hmgb2, Hpx, Hras, Hrg, Hsp90aa1, Hsp90b1, Hspa1a, Hspa1b, Hspa8, Hspd1, Icosl, Ido1, Ifi203, Ifi204, Ifi205, Ifi206,
Ifi207, Ifi208, Ifi209, Ifi211, Ifi213, Ifi214, Ifi35, Ifih1, Ifnb1, Ifng, Ifnl2, Ifnl3, Igf2, Igha, Ighd, Ighe, Ighg1, Ighg2b, Ighg2c, Ighg3, Ighm, Igtp, Ikbip, Ikbke, Ikbkg,
Il10, Il12a, Il12b, Il12rb1, Il15, Il17a, Il17f, Il18, Il18r1, Il18rap, Il1b, Il1r1, Il1rl1, Il2, Il20rb, Il21, Il23a, Il23r, Il27, Il27ra, Il33, Il4, Il4i1, Il4ra, Il6,
Il6st, Il7r, Inava, Inpp5d, Inppl1, Ins1, Ins2, Ipo5, Irak1, Irak2, Irak3, Irak4, Irf1, Irf2, Irf3, Irf4, Irf5, Irf7, Irgm1, Irgm2, Isg15, Itch, Itgam, Itgb2, Itgb2l,
Itk, Itpripl1, Ivl, Jak2, Jak3, Kars1, Kat2a, Kat5, Kcnj8, Kcnk13, Kcnk6, Kcnn4, Khdrbs1, Kir3dl1, Kit, Klhl22, Klhl6, Klk7, Klrb1, Klrb1a, Klrb1b, Klrb1c, Klrb1f, Klrc1, Klrc2,
Klrc3, Klrd1, Klre1, Klri1, Klri2, Klrk1, Kmt5b, Kmt5c, Krt1, Lacc1, Lag3, Lair1, Lamp1, Lamp2, Lao1, Laptm5, Lat, Lat2, Lats1, Lats2, Lax1, Lbp, Lck, Lcp2, Lep,
Letmd1, Lgals1, Lgals3, Lgals9, Lgr4, Lilra5, Lilra6, Lilrb4a, Lilrb4b, Lime1, Lipa, Loxl3, Lpxn, Lrch4, Lrp8, Lrrc14, Lrrc19, Lrrfip2, Lsm14a, Lta, Ltf, Ly96, Lyar, Lyn, Lypd10,
Lypd11, Lyplal1, Mad2l2, Malt1, Map2k3, Map2k6, Map3k20, Map3k7, Mapk1, Mapk11, Mapk14, Mapk3, Mapk8, Mapkapk2, Mapkapk3, Marchf5, Mark4, Masp1, Masp2, Matr3, Mavs, Mbl1, Mbl2, Mc5r, Mcoln1,
Med1, Mef2c, Mefv, Mettl3, Mfhas1, Mif, Mir181b-1, Mir181b-2, Mir301, Mir326, Mkrn2, Mlh1, Mmp12, Mmp2, Mndal, Mog, Mr1, Ms4a1, Msh2, Msr1, Mtor, Muc4, Mul1, Myd88, Myo1f,
Myo1g, N4bp1, Nagk, Naglu, Ncf1, Nck1, Nckap1l, Ncr1, Ndfip1, Nectin2, Nectin4, Nek7, Nek9, Nfam1, Nfatc2, Nfe2l2, Nfkb1, Nfkbia, Nfkbid, Nfkbil1, Nfkbiz, Ninj1, Nlrc3, Nlrc4, Nlrc5,
Nlrp10, Nlrp1a, Nlrp1b, Nlrp3, Nlrp4a, Nlrp4b, Nlrp4c, Nlrp4e, Nlrp4f, Nlrp6, Nlrx1, Nmi, Nmu, Nmur1, Nod1, Nod2, Nono, Nop53, Nos2, Nploc4, Npy, Npy1r, Npy5r, Nr1d1, Nr1h3,
Nr1h4, Nr4a3, Nras, Nsd2, Oas1a, Oas1c, Oas1d, Oas1e, Oas1f, Oas1h, Oas3, Oasl1, Ogt, Olfm4, Opa1, Or6a2, Oscar, Otop1, Otud4, Otud5, Otulin, P2rx7, Park7, Parp1, Parp14,
Parp3, Parp9, Pawr, Paxip1, Pcbp2, Pck1, Pdcd1, Pdcd1lg2, Pde4b, Pde4d, Pdpk1, Peli1, Peli2, Peli3, Pepd, Pf4, Pgc, Phb1, Phb2, Phf11a, Phpt1, Pianp, Pigr, Pik3ap1, Pik3c3,
Pik3r1, Pik3r6, Pikfyve, Pim1, Pira12, Pira13, Pira2, Pirb, Pja2, Pkn1, Pla2g2d, Pla2g4a, Pla2g5, Plcg1, Plcg2, Plcl2, Pld3, Pld4, Plekha1, Plscr1, Plscr2, Pms2, Pnp, Polr3b, Polr3c,
Polr3d, Polr3f, Polr3g, Pomc, Pparg, Ppl, Ppp2ca, Ppp2r3c, Ppp3cb, Ppp6c, Ppt1, Pqbp1, Pram1, Prf1, Prkaa1, Prkcb, Prkce, Prkch, Prkcq, Prkcz, Prkd1, Prkd2, Prkdc, Prmt5, Prnp,
Psen1, Psen2, Psma1, Psmb4, Pspc1, Ptafr, Pten, Ptgs2os, Ptpn11, Ptpn2, Ptpn22, Ptpn6, Ptprc, Ptprd, Ptprj, Ptprs, Pum1, Pum2, Pvr, Pvrig, Pycard, Rab11fip2, Rab13, Rab29, Rab7b,
Rabgef1, Raet1d, Raet1e, Ralb, Ranbp2, Rap1a, Rapgef1, Rara, Rasgrp1, Rasgrp4, Rbck1, Rbm14, Rbm47, Rc3h1, Rc3h2, Reg3g, Rela, Rftn1, Rgcc, Rictor, Rif1, Rigi, Riok3, Ripk2, Ripk3,
Rnf115, Rnf125, Rnf135, Rnf144a, Rnf170, Rnf185, Rnf220, Rnf31, Rnf34, Rnf39, Rnf7, Rps19, Rps3, Rps6ka3, Rsad2, Rtn4, S100a14, S100a8, S100a9, Sac3d1, Samhd1, Samsn1, Sarm1, Sash3, Scimp,
Sec14l1, Sectm1a, Sectm1b, Selenos, Serpinb1a, Serpinb9, Serpinb9b, Serpinb9c, Serpinb9d, Serpinb9e, Serpinb9f, Serpinb9g, Serpinb9h, Serping1, Sfn, Sfpq, Sh2b2, Sh2d1a, Sh2d1b1, Sh2d1b2, Shb, Shc1, Shld1, Shld2, Shld3,
Siglecg, Siglech, Sin3a, Sirt1, Sirt2, Siva1, Skap1, Skint1, Skint10, Skint11, Skint2, Skint3, Skint4, Skint5, Skint6, Skint7, Skint8, Skint9, Sla2, Slamf1, Slamf6, Slamf8, Slc11a1, Slc15a2, Slc15a3,
Slc15a4, Slc19a1, Slc22a13, Slc39a10, Slc39a6, Slc46a2, Smad3, Smad6, Smad7, Smcr8, Smim30, Smpdl3a, Smpdl3b, Smurf1, Smurf2, Socs5, Sos1, Sphk2, Spi1, Spn, Spns2, Sppl2a, Sppl2b, Sppl3, Spsb3,
Sqstm1, Src, Srebf1, Stap1, Stat2, Stat5a, Stat5b, Stat6, Steep1, Sting1, Stk11, Stmp1, Stoml2, Stx4a, Stx7, Supt6, Susd4, Syk, Syvn1, Tab1, Taok3, Tap1, Tap2, Tarbp2, Tasl,
Tax1bp1, Tbk1, Tbx21, Tec, Tespa1, Tfrc, Tgfb1, Tgfb2, Themis, Themis2, Themis3, Thy1, Ticam1, Ticam2, Tifa, Tifab, Tigit, Tirap, Tkfc, Tlr1, Tlr11, Tlr12, Tlr13, Tlr2, Tlr3,
Tlr4, Tlr5, Tlr6, Tlr7, Tlr8, Tlr9, Tmem126a, Tnf, Tnfaip3, Tnfrsf13c, Tnfrsf14, Tnfrsf1b, Tnfrsf21, Tnfsf13, Tnfsf13b, Tnfsf18, Tnfsf4, Tnip1, Tnip2, Tnip3, Tomm70a, Traf2, Traf3, Traf3ip3, Traf6,
Trafd1, Trat1, Trem2, Trem3, Treml4, Trex1, Tril, Trim10, Trim11, Trim12c, Trim15, Trim21, Trim25, Trim3, Trim30a, Trim30c, Trim30d, Trim31, Trim32, Trim41, Trim5, Trim56, Trim6, Trim62, Trim65,
Trim69, Trp53bp1, Trpm4, Tspan6, Ttll12, Txk, Tyk2, Tyro3, Tyrobp, Ubash3a, Ube2k, Ube2n, Ubqln1, Ubr2, Ufd1, Ufl1, Ulbp1, Unc93b1, Usp12, Usp15, Usp17le, Usp18, Usp27x, Usp29, Usp38,
Usp46, Usp5, Usp50, Usp9x, Vav1, Vav2, Vav3, Vsig4, Vsir, Vtcn1, Was, Washc1, Washc4, Wdfy1, Wdr41, Wnk1, Wnt5a, Xbp1, Xcl1, Xiap, Xpnpep1, Xrcc5, Xrcc6, Ythdf2, Ythdf3,
Ywhae, Ywhag, Ywhaz, Zap70, Zbp1, Zbtb1, Zbtb7b, Zc3h12a, Zc3hav1, Zcchc3, Zdhhc1, Zdhhc12, Zdhhc18, Zdhhc3, Zdhhc4, Zdhhc5, Zdhhc9, Zfp35, Zfp683, Znfx1, Znrf1, Znrf4, Zp3, Zp3r
